Disease: adult-onset leukoencephalopathy with axonal spheroids and pigmented glia
Species: Drosophila melanogaster
Database: Alliance of Genome Resources disease annotations
Description: A leukodystrophy that is characterized by progressive dementia, apraxia, apathy, impaired balance, parkinsonism, spasticity and epilepsy and has material basis in heterozygous mutation in the CSF1R gene on chromosome 5q32.
Identifier: DOID:0080523
Synonyms: adult-onset leukodystrophy with neuroaxonal spheroids; ALSP; autosomal dominant leukoencephalopathy with neuroaxonal spheroids; familial dementia, Neumann type; familial progressive subcortical gliosis; GLIOSIS, FAMILIAL PROGRESSIVE SUBCORTICAL
Parent terms: is a autosomal dominant disease; is a leukodystrophy; is a Leukoencephalopathies
Evidence codes: IEA electronic annotation

Associated genes (1):
- Pvr (PDGF- and VEGF-receptor related): implicated via orthology, IEA based on CSF1R (Hsa)
